Organism: Aspergillus nidulans FGSC A4
Source: Gene Ontology annotations
Aspect: biological process
Evidence codes: IBA biological aspect of ancestor

Genes annotated directly (2):
- ANIA_04875 (RMD1 family protein): involved in, IBA
- ANIA_06599 (post-initiation translation factor DPC29): involved in, IBA

GO term: positive regulation of mitochondrial translation
Any process that activates or increases the frequency, rate or extent of the chemical reactions and pathways resulting in the formation of proteins by the translation of mRNA in a mitochondrion.
Identifier: GO:0070131
Synonyms: positive regulation of mitochondrial protein anabolism; positive regulation of mitochondrial protein biosynthesis; positive regulation of mitochondrial protein formation; positive regulation of mitochondrial protein synthesis
Parent terms: is a positive regulation of translation; is a regulation of mitochondrial translation
Regulates: positively regulates mitochondrial translation
